# primary ciliary dyskinesia 16

Organism: Drosophila melanogaster
Source: Alliance of Genome Resources disease annotations
Evidence codes: IEA electronic annotation

A primary ciliary dyskinesia that is characterized by autosomal recessive inheritance with absence of ciliary outer dynein arms, early infantile onset of respiratory distress, and variable occurrence of situs inversus and has material basis in homozygous mutation in the DNAL1 gene on chromosome 14q24.3.

Associated genes (2):
- CG10839 (uncharacterized protein): implicated via orthology, IEA based on DNAL1 (Hsa)
- ODA-Dnal1 (Outer dynein arm dynein axonemal light chain 1): implicated via orthology, IEA based on DNAL1 (Hsa)

Identifier: DOID:0110613
Synonyms: CILD16; primary ciliary dyskinesia 16 with or without situs inversus
Parent terms: is a primary ciliary dyskinesia
